# ITP diphosphatase activity

Organism: Danio rerio
Source: Gene Ontology annotations
Aspect: molecular function
Evidence codes: IBA biological aspect of ancestor; IEA electronic annotation

Catalysis of the reaction: ITP + H2O = IMP + H+ + diphosphate.

Genes annotated directly (1):
- itpa (inosine triphosphatase (nucleoside triphosphate pyrophosphatase)): enables, IEA; IBA

Identifier: GO:0036220
Synonyms: inosine-5'-triphosphate pyrophosphohydrolase activity; ITP pyrophosphatase activity
Parent terms: is a nucleoside triphosphate diphosphatase activity
